Gene list: myosin complex
Species: Homo sapiens
Database: Harmonizome dataset GO Cellular Component Annotations 2015
Description: A protein complex, formed of one or more myosin heavy chains plus associated light chains and other proteins, that functions as a molecular motor; uses the energy of ATP hydrolysis to move actin filaments or to move vesicles or other cargo on fixed actin filaments; has magnesium-ATPase activity and binds actin. Myosin classes are distinguished based on sequence features of the motor, or head, domain, but also have distinct tail regions that are believed to bind specific cargoes. (Gene Ontology, GO_0016459)
Link: http://amigo.geneontology.org/amigo/term/GO:0016459
Set type: cellular component

Genes (62):
BMF, CGN, CGNL1, DYNLL2, MYBPC1, MYBPC2, MYBPC3, MYBPH, MYH1, MYH10, MYH11, MYH13, MYH14, MYH15, MYH2, MYH3, MYH4, MYH6, MYH7, MYH7B, MYH8, MYH9, MYL1, MYL11, MYL12A,
MYL12B, MYL2, MYL3, MYL4, MYL5, MYL6, MYL6B, MYL7, MYL9, MYO10, MYO15A, MYO16, MYO18A, MYO18B, MYO19, MYO1A, MYO1B, MYO1C, MYO1D, MYO1E, MYO1F, MYO1G, MYO3A, MYO3B, MYO5A,
MYO5B, MYO5C, MYO6, MYO7A, MYO7B, MYO9A, MYO9B, MYOM1, MYOM2, SHROOM1, SHROOM4, TRIM32
